# PMC3521040 F2

Organism: Homo sapiens
Source: Enrichr library PFOCR Pathways 2023
Set type: genes read from a pathway figure of a published paper
Resource: https://pfocr.wikipathways.org/

Genes (9):
CD55, C3, FH, SCIN, VCP, CD46, FLNB, CR1, CD55B

Study: PMC3521040
